# proximal tubule morphogenesis

Organism: Danio rerio
Source: Gene Ontology annotations
Aspect: biological process
Evidence codes: IMP mutant phenotype

The process in which the anatomical structures of a proximal tubule are generated and organized. The proximal tubule is a nephron tubule that connects Bowman's capsule to the descending thin limb of the loop of Henle. It has a brush border epithelial morphology.

Genes annotated directly (2):
- fn1a (fibronectin 1a): acts upstream of or within, IMP PMID:39240899
- hand2 (heart and neural crest derivatives expressed 2): acts upstream of or within, IMP PMID:39240899

Identifier: GO:0072158
Parent terms: is a nephron tubule morphogenesis; part of proximal tubule development
